GO term: cytosolic aryl hydrocarbon receptor complex
Species: Mus musculus
Database: Gene Ontology annotations
Description: An aryl hydrocarbon receptor complex found in the cytosol, in which the ligand-binding subunit AhR is not bound to ligand; consists of AhR, two molecules of HSP90, the protein kinase c-Src, and the immunophilin XAP2/AIP.
Identifier: GO:0034752
Synonyms: cytosolic AhR complex; cytosolic AHRC
Parent terms: is a aryl hydrocarbon receptor complex; part of cytosol
Aspect: cellular component
Evidence codes: TAS traceable author statement

Genes annotated directly (1):
- Ahr (aryl-hydrocarbon receptor): part of, TAS PMID:17569696
